PRSS16 (Homo sapiens): relations recorded in curated interaction databases

PRSS16 interacts with ACADSB (BioGRID) [PMID 26344197]; ACP3 (BioGRID) [PMID 33961781]; ALOX12B (BioGRID) [PMID 33961781]; AZGP1 (BioGRID) [PMID 33961781]; CAPNS2 (BioGRID) [PMID 33961781]; CASP14 (BioGRID) [PMID 33961781]; CDSN (BioGRID) [PMID 33961781]; CHRM5 (IntAct/BioGRID) [PMID 28298427]; CPA4 (BioGRID) [PMID 33961781]; CST6 (BioGRID) [PMID 33961781]; CTSH (BioGRID) [PMID 33961781]; DHRS4 (BioGRID) [PMID 33961781]; DSG1 (BioGRID) [PMID 33961781]; FLG (BioGRID) [PMID 33961781]; FLG2 (BioGRID) [PMID 33961781]; GM2A (BioGRID) [PMID 33961781]; GSDMA (BioGRID) [PMID 33961781]; HAL (BioGRID) [PMID 33961781]; IL37 (BioGRID) [PMID 33961781]; KLK10 (BioGRID) [PMID 33961781]; KLK5 (BioGRID) [PMID 33961781]; KLK7 (BioGRID) [PMID 33961781]; KPRP (BioGRID) [PMID 33961781]; MCM2 (BioGRID) [PMID 25963833]; MTCL3 (BioGRID) [PMID 33961781].
PRSS16 interacts with MYO5A (HPRD) [PMID 11432975]; NEFH (BioGRID) [PMID 33961781]; PLBD1 (BioGRID) [PMID 33961781]; POF1B (BioGRID) [PMID 33961781]; PRKAG2 (BioGRID) [PMID 31900314]; RNASE7 (BioGRID) [PMID 33961781]; S100A7 (BioGRID) [PMID 33961781]; SBSN (BioGRID) [PMID 33961781]; SDR9C7 (BioGRID) [PMID 33961781]; SERPINA12 (BioGRID) [PMID 33961781]; SERPINA3 (BioGRID) [PMID 33961781]; SERPINB3 (BioGRID) [PMID 33961781]; SERPINB4 (BioGRID) [PMID 33961781]; SERPINB7 (BioGRID) [PMID 33961781]; SERPINB8 (BioGRID) [PMID 33961781]; SIRPA (HPRD) [PMID 16189514]; TGM1 (BioGRID) [PMID 33961781]; TGM3 (BioGRID) [PMID 33961781]; TGM5 (BioGRID) [PMID 33961781]; ZNG1C (BioGRID) [PMID 33961781].